oxylipin biosynthetic process
Arabidopsis thaliana, Gene Ontology annotations

The chemical reactions and pathways resulting in the formation of any oxylipin, any of a group of biologically active compounds formed by oxidative metabolism of polyunsaturated fatty acids.

Identifier: GO:0031408
Synonyms: oxylipin anabolism; oxylipin biosynthesis; oxylipin formation; oxylipin synthesis
Parent terms: is a oxylipin metabolic process; is a carboxylic acid biosynthetic process
Aspect: biological process
Evidence codes: IBA biological aspect of ancestor; IDA direct assay; IEA electronic annotation; IMP mutant phenotype

Genes annotated directly (6):
- ATPXG2 (PEROXYGENASE 2): acts upstream of or within, IDA PMID:16956885
- ATS1: acts upstream of or within, IDA PMID:16956885
- DGD1 (UDP-Glycosyltransferase superfamily protein): acts upstream of or within, IMP PMID:26721860
- FLU (Tetratricopeptide repeat (TPR)-like superfamily protein): acts upstream of or within, IMP PMID:18182022
- OPR3 (oxophytodienoate-reductase 3): involved in, IBA; IEA
- PLA2A (phospholipase A 2A): acts upstream of or within, IMP PMID:19271961

Genes annotated directly: involved in, IEA (17):
ACL AOS FAD5 JMT LOX1 LOX2 LOX3 LOX4 LOX5 LOX6 MES1 MES10 MES16 MES3 MES9 OPR1 OPR2
